microRNA set: activation of adenylate cyclase activity (GO:0007190)
Species: Mus musculus
Database: miEAA, GO Annotations indirect mature

microRNAs (38):
mmu-miR-466d-5p, mmu-miR-381-3p, mmu-miR-1971, mmu-miR-9-5p, mmu-miR-223-3p, mmu-miR-3470b, mmu-miR-34b-5p, mmu-miR-19b-3p, mmu-miR-301b-3p, mmu-miR-24-3p, mmu-miR-669c-5p, mmu-miR-466f, mmu-miR-539-3p, mmu-miR-26a-5p, mmu-miR-7b-5p, mmu-miR-669f-3p, mmu-miR-3471, mmu-let-7b-5p, mmu-miR-3087-3p, mmu-miR-466i-5p, mmu-miR-669b-5p, mmu-miR-5101, mmu-miR-346-5p, mmu-miR-1981-5p, mmu-miR-1896,
mmu-miR-683, mmu-miR-149-5p, mmu-miR-3098-3p, mmu-miR-466k, mmu-miR-5125, mmu-miR-181a-5p, mmu-miR-3110-5p, mmu-miR-503-5p, mmu-miR-136-5p, mmu-miR-669o-5p, mmu-miR-187-3p, mmu-miR-466l-5p, mmu-miR-15a-5p
